Organism: Homo sapiens
Source: ChEA3 tissue library, ovary
Content: genes co-expressed with the factor in samples of this tissue

Co-expressed genes (300):
SPATA7 CDKL3 ZNF624 C1orf146 DYNAP ZGRF1 CUZD1 FASTKD3 TERB1 FDPSP8 PRAMEF2 RP11-611L7.2 ALG9 HAT1 CT45A11P VN1R1 CA13 TEFM ZNF625-ZNF20 SERF1A SPATA3 DYNC2LI1 CWH43 OSTCP1 GJD4
CHP2 FBXW10 C8orf76 CLLU1 SRFBP1 RP11-231P20.2 PARPBP KLHL2 CCDC144A SERPINE3 MAPK8 UTY AC005255.6 SNRPD1 TBX6 ZCCHC8 CCDC116 HSD17B7 TADA1 MSANTD2 FSAF1 ACE3P CCDC150 ZNF845 RFT1
BCO2 SGO2 FOXR2 AC007326.1 CNTNAP3P1 RP11-96L14.7 SLC25A40 RP5-828K20.1 TPTE2P5 CFAP69 MRPS22 TNPO1P3 ERCC8 AGBL2 SUGT1P2 ALOX12P1 POC1B RP11-261C10.8 SEC22A AC112198.1 MFSD8 CTD-2057J6.2 HCN1 IGBP1P5 TUBB8P7
PCCA DSTNP4 OR10AB1P RP11-277I20.3 NOC2LP2 RAC1P6 RPL23AP93 IGBP1P3 CNOT7P2 PALM2AKAP2 PHTF1 H3P16 ZNF544 RP11-206P5.1 KYAT3 OR2AT4 GAPDHP75 LIN9 KRT8P12 ZNF501 RP11-700P18.1 MLIP RP11-635O16.1 ENO1P3 MRPL48P1
NAT8B NPAP1P2 AC009274.6 MRLN CCT6B RP11-227D13.2 RP11-382D8.5 DEFA10P LILRB5 NIM1K RHOT1P1 AP1S3 NAA16 RBM22P1 ZNF711 CFL1P2 CHIAP2 FRMPD1 FASTKD1 AL365202.1 ITK FAM9C EXOSC8 TMEM78 FSCB
NDUFB5 EIF4E NDUFS1 ZNF835 GPR137C GALNTL5 NDRG3 EGFLAM THAP6 NEK3 EIF4A1P8 PLD1 ESRRAP2 KIF4B AC024560.3 ADGRF5P1 REPS2 CTB-167G5.6 PGBD3 PDCD10 LILRA2 ZNF235 ADPRM OR7E101P KIF3A
TRIM34 MFAP1 SBF2 SKP2 KRT18P57 FAM238B CLCN1 TRIM5 HMGB3P8 AK9 MAGT1 PAPOLG BEND2 RP11-357K9.2 GJD2 DCK UGT2B15 RP11-15B24.5 KANSL2 ENO1P2 RNASEH2B PMS2P6 RP11-169L17.3 SLC6A3 RPS4XP5
SGK3 ALDH9A1 ZNF140 CYP2G2P AL049794.1 REXO1L1P NEGR1 RP11-497H16.5 PCNP MTND5P17 ZNF676 COA6 RCC2P7 IGFL4 ZDHHC13 C8orf34 LRRIQ1 DUX4L51 RP11-44M6.3 CCT6A3P L2HGDH ZNF225 BTF3L4P2 CFAP221 CEP57L1
GGH STIL HERC4 GTF2H2C_2 TRIM7 HMGB1P27 ELP4 CABCOCO1 DEPDC7 SLC25A5P3 RMDN2 ZNF669 RPL23AP32 CTAGE12P ATG3 RP11-536C10.13 BPIFA3 TMEM253 TMEM68 CEP97 CCDC152 ZNF18 CRYZL1 CTC-539A10.7 NYX
FIRRM SWSAP1 TOR1AIP1 PRDM5 MSNP1 TRAPPC13 HHLA2 MICU2 CPAP SKINT1L NUP35 CXorf66 CENPIP1 BRWD1 DLGAP5 HNRNPA1P68 IGHVII-44-3 GHR CPSF3 RP11-578O24.2 ACADM VRK1 C5orf34 RP11-98J23.2 C9orf57
SENP7 NUPR1 RPL23AP34 RTKN2 NODAL STXBP3 RBL1 LETMD1 COL6A4P2 PMS1 GALNT8 ANKS4B RP11-175P13.3 ZNF548 NDUFA9 FAM90A27P GMFB ABCB7 AC022182.2 SAMD13 CDC27P3 MEMO1 TMEM67 OR51G2 CEP41
ZMYM1 C11orf40 AL365181.1 DBX2 PNLIPRP1 CENPQ NUP210P1 CAMKMT RFC3 LRRC39 MTBP GPAM OR4G11P OR1I1 PUS3 RINT1 KLK15 PLEKHD1 ASCC1 RAD21L1 ZMYM6 COPB1 KDSR FPGT-TNNI3K YAE1

Transcription factor: ZNF684 (zinc finger protein 684)
